inositol phosphoceramide metabolic process
Arabidopsis thaliana, Gene Ontology annotations

The chemical reactions and pathways involving inositol phosphoceramides, any lipid with a phosphodiester bridge between an inositol residue and the ceramide group.

Identifier: GO:0006673
Synonyms: inositol phosphorylceramide metabolic process; inositol phosphorylceramide metabolism; inositolphosphoceramide metabolism
Parent terms: is a phospholipid metabolic process; is a sphingolipid metabolic process
Aspect: biological process
Evidence codes: IDA direct assay

Genes annotated directly (1):
- PGSIP6 (plant glycogenin-like starch initiation protein 6): involved in, IDA PMID:27643972
